# Colon_Barrier05_70genes

Organism: Homo sapiens
Source: GeneSigDB
Tissue: Colon
Study organism: Human
Platform: affy_U133A
Source paper: PMID 16091735, Table11

Table 1. Differentially expressed genes in non-neoplastic mucosa samples

Genes (64):
ADAM28, AKAP17A, ALDH3A2, ALG13, AMD1, AMPD1, AP001885.1, ATG4B, ATP5F1C, BCRP6, CDK10, CEP70, CHGA, CLIC2, CLINT1, CNPY3, CPA3, CREBL2, CSNK1G2, FAAP100, FAS, FERRY3, GALNT4, GCG, GGT1,
GNB1L, HSPA1A, IGF1, IL1R2, INTS1, IRAG2, ITM2A, JUN, LAMP1, LRRC31, MAP7, MAPRE2, MIR939, N4BP2L2, NDNF, NF2, NFE2L1, NSMF, PPP1R15A, PRKACB, PRKAG1, PSD4, PTGER2, RAB27A, RHOT2,
RNGTT, RP11-231C14.4, SNX4, SPG7, SPTAN1, STK25, SUPT5H, TBC1D2B, TCIRG1, TFAM, TLE6, TYK2, VPS37C, ZFP36L1
